Organism: Danio rerio
Source: FishEnrichr library GO Biological Process 2018
Set type: genes annotated to a Gene Ontology biological process

Genes (51):
- nr1h3 (nuclear receptor subfamily 1, group H, member 3)
- nrip1b (nuclear receptor interacting protein 1b)
- si:zfos-80g12
- cyp2r1 (cytochrome P450 family 2 subfamily R member 1)
- nr1h5 (nuclear receptor subfamily 1, group H, member 5)
- sesn3 (sestrin 3)
- brinp2 (BMP/retinoic acid inducible neural specific 2)
- casp3a (caspase 3, apoptosis-related cysteine peptidase a)
- rragd (ras-related GTP binding D)
- nr1h4 (nuclear receptor subfamily 1, group H, member 4)
- rragca (Ras-related GTP binding Ca)
- sesn1 (sestrin 1)
- lamtor4 (late endosomal/lysosomal adaptor, MAPK and MTOR activator 4)
- il13 (interleukin 13)
- cxcl20 (chemokine (C-X-C motif) ligand 20)
- brinp3b (BMP/retinoic acid inducible neural specific 3b)
- lamtor2 (late endosomal/lysosomal adaptor, MAPK and MTOR activator 2)
- impact (impact RWD domain protein)
- rarga (retinoic acid receptor gamma a)
- cxcl19 (chemokine (C-X-C motif) ligand 19)
- LOC567656
- tet3 (tet methylcytosine dioxygenase 3)
- si:ch211-24o10
- rargb (retinoic acid receptor, gamma b)
- wt1a (WT1 transcription factor a)
- si:dkey-15j16
- rraga (Ras-related GTP binding A)
- shpk (sedoheptulokinase)
- otx2b (orthodenticle homeobox 2b)
- LOC101883994
- rptor (regulatory associated protein of MTOR, complex 1)
- rragcb (Ras-related GTP binding Cb)
- rarab (retinoic acid receptor, alpha b)
- brinp3a
- cxcl8a (C-X-C motif chemokine ligand 8a)
- hhla2a
- tet1 (tet methylcytosine dioxygenase 1)
- cpeb4a (cytoplasmic polyadenylation element binding protein 4a)
- wt1b (WT1 transcription factor b)
- hhla2b
- brinp1 (BMP/retinoic acid inducible neural specific 1)
- nrip1a (nuclear receptor interacting protein 1a)
- raraa (retinoic acid receptor, alpha a)
- cxcl8b
- sesn2 (sestrin 2)
- LOC103909728 (uncharacterized LOC103909728)
- lamtor3 (late endosomal/lysosomal adaptor, MAPK and MTOR activator 3)
- cxcl18b (chemokine (C-X-C motif) ligand 18b)
- myod1 (myogenic differentiation 1)
- slc38a9 (solute carrier family 38 member 9)
- glra1 (glycine receptor, alpha 1)

Set: cellular response to oxygen-containing compound (GO:1901701)
